# protein-macromolecule adaptor activity

Organism: Candidozyma auris
Source: Gene Ontology annotations
Aspect: molecular function
Evidence codes: IEA electronic annotation

An adaptor activity that brings together two or more macromolecules in contact, permitting those molecules to function in a coordinated way. The adaptor can bring together two proteins, or a protein and another macromolecule such as a lipid or a nucleic acid.

Genes annotated directly: enables, IEA (5):
- B9J08_000145
- B9J08_001764
- B9J08_003403
- B9J08_004456
- CJI97_000150

Further genes annotated to more specific terms (22):
- B9J08_000184
- B9J08_000412
- B9J08_001237
- B9J08_001634
- B9J08_002064
- B9J08_002072
- B9J08_002503
- B9J08_002838
- B9J08_003093
- B9J08_003147
- B9J08_003368
- B9J08_003387
- B9J08_003922
- B9J08_004086
- B9J08_004246
- B9J08_004578
- B9J08_004612
- B9J08_004955
- B9J08_005037
- B9J08_005144
- BLM3 (Blm3p)
- RHO1 (Rho family GTPase RHO1)

Identifier: GO:0030674
Synonyms: protein binding, bridging
Parent terms: is a molecular adaptor activity
Child terms with annotated genes: SNAP receptor activity (1); cytoskeletal adaptor activity (3); signaling adaptor activity (6); protein-membrane adaptor activity (2); cargo adaptor activity (3); chromatin-protein adaptor activity (4); kinetochore adaptor activity (3); molecular condensate scaffold activity (1); autophagy cargo adaptor activity (1)
